Organism: Homo sapiens
Source: Enrichr library DisGeNET
Set type: genes associated with a disease
Resource: https://www.disgenet.org

Genes (32):
- CCN1 (cellular communication network factor 1)
- CCND1 (cyclin D1)
- CYP2E1 (cytochrome P450 family 2 subfamily E member 1)
- EAF2 (ELL associated factor 2)
- EMP1 (epithelial membrane protein 1)
- ERRFI1 (ERBB receptor feedback inhibitor 1)
- ESR1 (estrogen receptor 1)
- EZH2 (enhancer of zeste 2 polycomb repressive complex 2 subunit)
- FANCD2 (FA complementation group D2)
- FOXM1 (forkhead box M1)
- GABPA (GA binding protein transcription factor subunit alpha)
- HILPDA (hypoxia inducible lipid droplet associated)
- IL10 (interleukin 10)
- IL13 (interleukin 13)
- IL17A (interleukin 17A)
- IL5 (interleukin 5)
- MMP10 (matrix metallopeptidase 10)
- NFE2L2 (NFE2 like bZIP transcription factor 2)
- NRP1 (neuropilin 1)
- PIP (prolactin induced protein)
- RAG2 (recombination activating 2)
- RASSF1 (Ras association domain family member 1)
- REN (renin)
- RPL36A (ribosomal protein L36a)
- SCGB1A1 (secretoglobin family 1A member 1)
- SLC12A3 (solute carrier family 12 member 3)
- TACSTD2 (tumor associated calcium signal transducer 2)
- TESC (tescalcin)
- TNFRSF1B (TNF receptor superfamily member 1B)
- TP53 (tumor protein p53)
- TSC1 (TSC complex subunit 1)
- UBE3A (ubiquitin protein ligase E3A)

Gene list: Epithelial hyperplasia
